Disease: chromosomal duplication syndrome
Species: Xenopus laevis
Database: Alliance of Genome Resources disease annotations
Description: A chromosomal disease that has material basis in extra copies of a chromosomal region.
Identifier: DOID:0060429
Synonyms: chromosomal duplication; chromosomal duplications; chromosome duplication; chromosome duplications
Parent terms: is a chromosomal disease; is a syndrome; is a Chromosome Aberrations
Child terms with annotated genes: syndromic X-linked intellectual disability Lubs type (2); syndactyly type 1 (2); Trisomy (49)
Evidence codes: IEA electronic annotation

Associated genes (2):
- zrsr2.L (zinc finger (CCCH type), RNA binding motif and serine/arginine rich 2 L homeolog): implicated via orthology, IEA based on ZRSR2 (Hsa)
- nqo1.L (NAD(P)H dehydrogenase, quinone 1 L homeolog): implicated via orthology, IEA based on NQO1 (Hsa)

Further genes annotated to more specific terms (53):
arpc4.S, arpc4.L, dyrk1a.2.L, actr1a.S, mthfd1.L, actr1a.L, ihh.L, hspd1.L, mthfr.L, fabp3.L, gdi2.S, tuba1a.S, snap25.L, tuba1a.L, hnmt.L, mecp2.S, bnip1.L, hspd1.S, dbn1.S, mthfr.S, gata1.S, dbn1.L, dyrk1a.S, reln.L, tuba1cl.3.S,
gata1.L, gdi2.L, srsf4.L, sod1.S, mmp9.S, tuba1cl.3.L, rcan1.S, ihh.S, brip1.L, bnip1.S, srsf4.S, pcnt.L, fabp3.S, mmp9.2.L, ctss.S, mmp9.2.S, napb.L, snap25.S, mecp2.L, ctss.L, hnmt.S, napb.S, gart.L, sod1.L, ercc2.L,
dyrk1a.L, ercc3.L, rcan1.L
